GO term: bicarbonate transmembrane transporter activity
Species: Drosophila melanogaster
Database: Gene Ontology annotations
Description: Enables the transfer of bicarbonate from one side of a membrane to the other. Bicarbonate is the hydrogencarbonate ion, HCO3-.
Identifier: GO:0015106
Synonyms: hydrogencarbonate transmembrane transporter activity
Parent terms: is a transmembrane transporter activity
Child terms with annotated genes: monoatomic cation:bicarbonate symporter activity (3); bicarbonate:monoatomic anion antiporter activity (1)
Aspect: molecular function
Evidence codes: IBA biological aspect of ancestor; IDA direct assay

Genes annotated directly (1):
- Prestin (prestin): enables, IDA PMID:22321763; IBA

Further genes annotated to more specific terms (4):
foi, Ae2, Zip71B, Ndae1
